Organism: Homo sapiens
Source: Probes & Drugs

Targets (4):
- CYP11B1 (cytochrome P450 family 11 subfamily B member 1): biochemical pActivity 5.9; cellular pActivity 5.9
- CYP19A1 (cytochrome P450 family 19 subfamily A member 1): biochemical pActivity 5.22
- CYP17A1 (cytochrome P450 family 17 subfamily A member 1): biochemical pActivity 5.96
- CYP11B2 (cytochrome P450 family 11 subfamily B member 2): biochemical pActivity 8.15; cellular pActivity 8.15

Compound: PD180782
